SMCC complex
Homo sapiens, Harmonizome dataset CORUM Protein Complexes

Link: http://mips.helmholtz-muenchen.de/genre/proj/corum/complexdetails.html?id=228
Set type: protein complex
Association: protein-protein complex associations from curated complexes
Measurement: association by literature curation

Genes (18):
CCNC, CDK8, MED1, MED10, MED12, MED13, MED14, MED16, MED17, MED20, MED21, MED24, MED27, MED31, MED4, MED6, MED7, THRAP3
